IMP metabolic process
Homo sapiens, miEAA, miRPathDB GO Biological process mature

microRNAs (4):
- hsa-miR-10a-5p
- hsa-miR-10b-5p
- hsa-miR-4509
- hsa-miR-4799-5p
